Signature: Leukemia_Wilson06_50genes_SigDifferentialClusterD1
Species: Homo sapiens
Database: GeneSigDB
Description: Table S1.4. Genes with significant differential expression patterns between the VxInsight cluster D and the rest of the cases
Tissue: Leukemia
Study organism: Human
Platform: affy_HG-U95Av2
Source paper: PMID 16597596, TableS1-41

Genes (43):
ACYP1, CCT3, CCT7, CD34, CDC45, CDK4, CHEK2, COPS5, DNAJC9, EIF2S1, FAM216A, FARSA, GART, HNRNPAB, HOXA10, HPGD, HPGDS, ILF3, KIFAP3, MCM2, MCM3, MYOM2, NASP, NME1-NME2, ODC1,
PARP1, PCNA, PMS1, PMVK, POLR2F, POLR2H, POP1, PSMB5, RP1-170O19.21, RPP40, RRP1B, SAMM50, SNU13, STMN1, TRIP13, UNG, VDAC3, ZMYND11
